microRNA set: regulation of immune response (GO:0050776)
Species: Rattus norvegicus
Database: miEAA, GO Annotations indirect mature

microRNAs (1):
- rno-miR-542-3p
